Organism: Canis lupus familiaris
Source: miRDB v6.0
Method: targets predicted by MirTarget, scored from 50 to 100; a score above 80 is most likely real

Predicted targets, score 80 to 90 (33):
- ABCC2 (ATP binding cassette subfamily C member 2)
- ADAMTS5 (ADAM metallopeptidase with thrombospondin type 1 motif 5)
- AMOTL1 (angiomotin like 1)
- AMZ1 (archaelysin family metallopeptidase 1)
- ARL6IP6 (ADP ribosylation factor like GTPase 6 interacting protein 6)
- ATPAF1 (ATP synthase mitochondrial F1 complex assembly factor 1)
- C3H15orf40 (chromosome 3 C15orf40 homolog)
- CATSPERB (cation channel sperm associated auxiliary subunit beta)
- CCND2 (cyclin D2)
- CDADC1 (cytidine and dCMP deaminase domain containing 1)
- CTNNAL1 (catenin alpha like 1)
- DDX47 (DEAD-box helicase 47)
- GIMAP2 (GTPase, IMAP family member 2)
- GPATCH8 (G-patch domain containing 8)
- GPR19 (G protein-coupled receptor 19)
- GTF2H3 (general transcription factor IIH subunit 3)
- H2AZ1 (H2A.Z variant histone 1)
- HOMER1 (homer scaffold protein 1)
- LPP (LIM domain containing preferred translocation partner in lipoma)
- LRRN1 (leucine rich repeat neuronal 1)
- LURAP1L (leucine rich adaptor protein 1 like)
- MAX (MYC associated factor X)
- NEK7 (NIMA related kinase 7)
- RANBP3L (RAN binding protein 3 like)
- RBM8A (RNA binding motif protein 8A)
- RHOU (ras homolog family member U)
- SIAH1 (siah E3 ubiquitin protein ligase 1)
- SLC7A14 (solute carrier family 7 member 14)
- SRSF10 (serine and arginine rich splicing factor 10)
- TFCP2 (transcription factor CP2)
- THPO (thrombopoietin)
- TNFSF11 (TNF superfamily member 11)
- USP1 (ubiquitin specific peptidase 1)

Predicted targets, score 90 to 100 (12):
ARHGEF12, B3GNT5, CCDC138, CEP20, CSGALNACT2, EXO1, GRPEL1, HNRNPU, PCDH20, RSPH3, TCERG1, ZBTB11

Transcript models since retired from RefSeq, score 80 or more (82):
XM_003435411, XM_005617335, XM_005618429, XM_005618787, XM_005618788, XM_005618789, XM_005618790, XM_005618791, XM_005618792, XM_005620220, XM_005620221, XM_005620222, XM_005621073, XM_005621075, XM_005621154, XM_005623153, XM_005623155, XM_005624392, XM_005624393, XM_005624394, XM_005624395, XM_005627803, XM_005632028, XM_005632029, XM_005633346,
XM_005633348, XM_005636825, XM_005638494, XM_005639759, XM_005639780, XM_005639818, XM_005639819, XM_005639820, XM_005639821, XM_005641994, XM_014106563, XM_014106564, XM_014110146, XM_014110147, XM_014110148, XM_014110369, XM_014110444, XM_014110445, XM_014110446, XM_014110448, XM_014111925, XM_014111926, XM_014111927, XM_014111930, XM_014111931,
XM_014111932, XM_014111933, XM_014112703, XM_014112704, XM_014112705, XM_014114230, XM_014114326, XM_014116517, XM_014116518, XM_014117365, XM_014117910, XM_014117911, XM_014117912, XM_014118536, XM_014118538, XM_014118540, XM_014118541, XM_014118542, XM_014118543, XM_014118544, XM_014118546, XM_014118547, XM_014118548, XM_014118903, XM_014121566,
XM_014121567, XM_014122616, XM_014122617, XM_536335, XM_543914, XM_546969, XM_547006

microRNA: cfa-miR-8857
